Organism: Bos taurus
Source: Gene Ontology annotations
Aspect: biological process
Evidence codes: IEA electronic annotation

Genes annotated directly (1):
- MAPRE2 (microtubule associated protein RP/EB family member 2): involved in, IEA

GO term: positive regulation of ARF protein signal transduction
Any process that activates or increases the frequency, rate or extent of ARF protein signal transduction.
Identifier: GO:0032014
Synonyms: up regulation of ARF protein signal transduction; up-regulation of ARF protein signal transduction; upregulation of ARF protein signal transduction
Parent terms: is a regulation of ARF protein signal transduction; is a positive regulation of small GTPase mediated signal transduction
Regulates: positively regulates ARF protein signal transduction
